Organism: Homo sapiens
Source: Enrichr library ENCODE Histone Modifications 2015
Set type: genes marked by a histone modification in a cell type, from ChIP-seq
Resource: http://genome.ucsc.edu/ENCODE/downloads.html

Genes (1999):
COL3A1, SLC25A35, SYNC, REEP1, MON1A, UNK, PDAP1, AK3, PLTP, ZBTB8B, FZD9, LOC401397, C4orf51, ZNF696, IVD, SYTL1, CCDC106, C14orf132, IRGQ, MIR17, GPR101, LOC100130581, RHBG, GPATCH4, SLC40A1,
KLHL34, NKX2-3, DHX38, UBALD1, PVR, MIR18A, SNAPC5, LOC440356, LOC100499227, LOC100132707, CADM2, TEDC1, FZD8, KCTD4, UBE2L6, LOC100130522, GOLT1B, NAXD, PAIP1, ARHGAP24, PDIA3P1, LOC643037, CBX5, CRLF3, PHTF2,
ABCG2, ZNF74, THBD, TTC33, NUMA1, PTPA, XPNPEP3, STARD13, ZNF236, EPCAM, APOBEC3C, SPAG7, ZC3HC1, CTPS1, ZNF747, RNF139, PEX3, SNAP91, CEP44, JADE1, MDFIC, RNASEL, LAMA2, LOC728024, LRRN4,
ZBTB8A, LOC728084, RANGAP1, CYTL1, LRAT, ATF5, PCDHAC2, ERCC8, LOC100133308, ATXN7L1, LOC100131193, CSF2, ITGAX, MTRR, ADGRE5, HSD17B11, GIT1, IMPDH1, EGLN3, INSM1, LOC284798, FYTTD1, SELL, FAHD1, CLMP,
ADAM28, LINC02908, KCNK15, PEAK3, ADSS1, LSM12, GUSB, RETREG1, DNAAF2, VCAM1, SNX14, ANGPT1, ZNF846, JAM2, KCNT1, RNF103-CHMP3, SERPINB9P1, AKR7L, PLCE1, PRR13, LOC257358, NRROS, RFPL3, LPCAT2, COQ6,
SLC27A6, GUSBP5, LOC100271832, LOC100506385, NAGLU, HERC6, H2BC10, MIR648, LRFN2, DIRC3, ITGA9, NT5C1A, SLC1A4, SLC44A3, AMER2, TNFSF10, YIPF3, ADM, ELP2, NPM2, DDX19B, C8orf74, LOC285419, SFXN4, ZNF284,
SETD1A, NFATC2, SNAP25, TTC9C, TAX1BP1, PHF11, SPNS3, LOC100129361, SPOCD1, ZNF391, PHACTR4, RND1, KLHDC9, TMEM208, UBAP1L, GZF1, DRC2, CHMP4C, ZNF32, SNORD36B, HTR3A, LOC100130275, EIF3I, NIBAN3, FOXJ3,
ERVFRD-1, EFCC1, GP1BB, FKBP15, EIF2B3, LMF1, B3GNT9, LOC100132891, CPT2, LINC01621, MAPKAPK3, MACF1, MIR4720, BST1, TWIST1, TUSC3, LOC100506686, LOC100134368, ZNF688, SPATA32, LOC729177, TIMM50, OR10S1, PRUNE2, IFI30,
RGS10, CMTM3, GIMAP4, NAT8B, SEMA3C, SH2D4A, RNASEH2B, AZIN2, ZNF781, STPG1, NPHP1, CPED1, LOC728723, HRH1, BCO2, SNORD38A, ABHD14A, KCTD17, ZSCAN31, MCM4, ZNF442, ANO5, TMEM203, MYPOP, TTC29,
SLC9C2, SINHCAF, PODNL1, JAKMIP1, TTLL1, CITED1, IRS1, POM121L2, MIR3650, CIMIP2B, NGRN, CFAP161, TRPM4, RAB19, SFRP1, AMDHD1, RXFP1, SLC26A2, ZNHIT1, TRIM5, C10orf105, SPATA17, CFAP221, ARHGAP40, LOC401463,
IRF8, RTN4RL1, DENND6A, GALNT13, PRTFDC1, ARMCX2, WDR36, JAM3, MIR3909, TNK1, ACTR3B, LGALSL, ABCA2, SCG3, B3GNT7, LMTK3, FFAR4, ARNT2, PIP5K1B, SLBP, HNRNPUL1, SNCA, MTREX, USB1, LINC00336,
GSTM3, IKBKG, SHISAL2B, CCBE1, RCN1, LOC100130197, ESPL1, ZNF788P, CHRNA6, GRM8, LOC91149, ZCCHC12, NKX2-1, GLRB, MMP10, RASGRF2, GRB14, SPATS2L, C3orf62, ARMH4, PRECSIT, TOP1MT, ENTR1, LOC728819, DNAAF6,
EVA1B, DRP2, PROS1, AHSA1, B4GALT3, CFAP77, MAP3K13, CPLANE2, ARHGEF40, APOL6, MIR193B, RRAD, WDSUB1, NEURL3, NSUN5, SPAG6, NFKBID, PHOSPHO1, RSPH3, RHOV, PASK, PDE4DIP, LOC100287559, ERMP1, LRRC73,
KATNAL2, PLS1, ZNF878, CROCC, PSEN2, PPP1R3C, ZC3H8, KLC3, STK32A, ALDOA, PLEKHB2, AUTS2, H2AC25, CCDC107, ZNF843, RGS2, ATP5PB, NT5C3B, GHR, ETNPPL, MGST1, HNRNPA1L2, FAM47E-STBD1, PRR19, SERPINB8,
ZNF559, CXCR4, ZNF586, VGF, TRAM1L1, FAIM, MTX1, U2AF2, PARP10, ZNF488, GATAD1, ACTR3C, HAR1B, ATOH7, FBXO6, SERP2, C3AR1, THAP12, FBXO16, ABCG1, CFAP44, PYROXD2, ME3, OLIG2, PCDH9,
ZNF577, SNX31, ZNF114, RSPH1, DNAAF11, GSDMC, SRGAP3, SNAI3, SCAND1, VWA1, PPIL2, IL12A, CCDC70, SH3YL1, LOC100128288, ARMCX5, OAZ3, KIF17, PAX6, MMP28, MIR580, MIR628, GNMT, PER3, C9orf50,
WRAP73, IL18BP, ENTREP1, ARMH1, RAB24, S100A3, HOXC9, IL15RA, LOC644248, LIN7A, CNR1, OLAH, IGFBP1, IL7, SOWAHD, TIGD6, ABCA9, PPIH, MINAR1, CIMIP5, SCN3B, MTERF2, TMEM181, NDUFB9, MIR626,
PICK1, DBX2, SPINK4, ZNF860, PIK3CD, EMX2, PNMA8A, TMEM232, MIR4295, MT1G, SLC31A1, COXFA4L3, MLH3, RTN1, INAVA, SLC26A7, ADAT2, TAC1, RELL2, EVI2B, ZNF217, SNAP23, POU2AF3, RCOR2, CEACAM21,
DCTD, FA2H, RASAL3, SLC6A20, PLCG2, FHAD1, RERG, FAM218A, TOE1, PDGFRB, ZNF345, C12orf56, ATP1B2, MIR145, ST3GAL6, RPS5, NEIL2, MT3, DARS2, RBIS, SELE, GADL1, CCDC134, ADGB, NR4A3,
STK3, COLEC10, RPP25L, OXA1L, IQGAP2, METTL14, FBXO46, RPF1, SPON1, TMEM100, HDHD2, SLFN12, QRFPR, ZNF223, SUGT1P3, VDAC2, CFAP119, NOLC1, SH3BP5, LOC100505622, INTS12, IFITM1, LOC400950, PRKCD, CFAP70,
SULT1C4, COX4I1, SGIP1, HYDIN, TLR5, CGREF1, MCMDC2, IFITM2, MAP3K14, TNS1, BCAM, STX8, ETNK2, GP6, ADGRV1, MIR4647, SNORD11, GLTP, LOC401980, FABP5, PCNA-AS1, TRIM71, AGBL2, ELMO1, APOD,
PAPPA, HMSD, CLUHP3, ICAM2, CIMAP3, ZNF780B, STRA13, CASP7, ZNF169, PLIN5, NPL, CCDC39, FAM161A, IL6, MMP7, GAL3ST4, TFEC, MST1R, ENTPD2, LTBP3, CKLF-CMTM1, TNFSF13, GALNT8, BORCS7, SIM2,
LHX2, TARBP2, CCDC181, SEC22B, MRAS, CRIP1, DPY19L2, SDHAF2, TSKU, ZG16B, CAPS2, TXNDC15, HTR2C, DRC1, WASH2P, ERCC1, EIF3J, RTEL1, UBE2D3, GPX1, CHST6, CLDN12, MINPP1, DEPDC5, CCL23,
LOC388630, GGA2, MMP15, SNORD121A, NDUFS3, SORL1, SNAPIN, HHAT, GOLM1, EVL, SYT2, ATP5F1D, NTMT1, TBX3, CDC20B, MGMT, PCDHGC4, MMP1, TIRAP, FBXO22, FAM131A, GJC1, GTSF1L, MIR34C, DPY19L2P4,
RIF1, SIRAL2, TEF, GMFG, ABHD12, ZFP36L1, ANK2, SSPOP, BARX1, H2BC9, GNAI3, PAPSS2, IFT38, SEMA6B, ZNF578, SLC35D3, SNORA62, ALKAL1, CIZ1, PPP1R3G, CFAP65, NLRC3, UHRF1, SNORA24, SNORA71A,
ZNF474, INPP4B, MIR1284, GAB2, SMPDL3B, CCDC169, MIR3173, TMEM234, SLC35B1, AOX1, ERGIC3, CCDC78, AMBRA1, HDAC3, FUCA1, DNAJC15, TBC1D14, USP9Y, MAGED1, NDOR1, KBTBD4, ADGRF5, PIANP, CFAP69, PINK1,
ACAT1, TMEM191A, LOC100507066, TNFAIP2, SLC2A12, POLR1C, CENATAC, LOC100129620, RASSF10, PA2G4P4, PIGP, PRPF38A, CFAP276, SMPDL3A, VTRNA1-3, LOC645166, MCCC2, NOL12, CAVIN3, LOC100293516, PLCD4, MIR4308, PACRG, TMEM121B, ENO2,
LOC730102, ACTR1A, SCCPDH, DNAJB2, CLXN, LOC146336, ZNF93, PRDX5, RANBP6, BCL2A1, DNM1, DPY19L2P2, MAGI2, SFRP2, PI4KA, LOC653653, ARMC3, PPCS, FAAH2, PKIG, TRIM67, EBP, LINC00173, MT1DP, RSPH9,
DCLK1, LNX2, RNF224, FOXS1, SV2A, PM20D1, PIGH, TUBB3, ARHGAP12, NDST3, FGFR4, ICA1, IDUA, MIR4792, TM9SF1, SLC17A5, ITGA11, CBFA2T3, CLDN3, BAALC-AS2, IMPA1, CR1, DNAJC18, R3HCC1, NMUR1,
ALOX5AP, SPAG5-AS1, LMLN, POPDC1-AS1, SMIM10, FMC1, RAVER1, B3GNT3, ADPRH, M1AP, TLN1, FOXJ1, PLXNB1, DNAH12, MIR4638, FER, ERLIN1, MDGA1, MBLAC1, ENTPD8, LRRC34, VGLL3, NDUFAF2, ODF2, AUP1,
TMEM71, DENND2B, RBAK, MT1M, ARMCX6, METTL1, RIN1, LOC100506462, CARD14, GMPPA, CABCOCO1, HAUS5, MIR4434, C20orf141, GPX3, C1RL-AS1, MIR647, BRD9, XG, TTLL11, PPFIA2, KCNJ10, LINC00954, LVRN, SEMA7A,
GLRX2, MOCOS, MIR3913-1, URB1, SP110, ADAMTS9-AS2, PTGR2, STPG2, C2CD3, TCEAL1, CDH24, C1RL, MIR4482, SPINK2, DIS3L, PLOD3, RNF138, FEZ1, USP40, ROR2, NHLRC1, SOD2, ACOT1, SLC10A7, FLRT3,
IFT172, SLC16A14, GPD2, LRRC37A5P, IL21R, GHRL, GUSBP11, MAP4K3, LOC100505876, ZSCAN23, KLHL9, H2BC26, ABHD14A-ACY1, LOC100507055, ABCG4, CTDSP2, HCRTR1, SVEP1, OR8D1, PRKAR1A, FOXD1, HSP90AB1, PGAP4, SNU13, PYGO1,
SCLT1, ANKLE1, CCDC87, NEFL, SPAG5, ERLEC1, LOC387646, RBAK-RBAKDN, PPP1R3B, ZMYM3, GPN2, CCDC184, IL23A, RCAN3AS, ZNHIT6, RABGGTA, WDR54, CPXM1, SNORA69, FAM81A, MZT1, MIR596, POU2F2, GMIP, ACTMAP,
SNORA51, SLC35C1, SHC4, LOC100506368, ALKBH7, LRTOMT, PGCKA1, SNORD27, NDUFAF3, PRR5-ARHGAP8, PHLDB3, ATP8A2, ASB9, CCDC68, MIAT, GPR152, KLHL35, RAB3IL1, HAND2, KCNT2, BCO1, SEC14L2, LOC283856, HOXD9, RBM11,
DCPS, CFAP141, ZCCHC24, ODAD2, DNALI1, H4C13, TFEB, MSL3B, PRKDC, LOC284751, UBXN2B, ZMYND10, FHL1, METRN, ABCD2, NUDT9, PELI3, TSSK3, MYOZ2, SEMA3G, H2BC4, LOC100133091, CCRL2, CCNA1, C10orf95,
SH3RF2, ABTB2, DGKA, MIR3939, CHMP4A, TMEM38A, MIR1914, ZNF449, MTHFD2L, MIR4738, NSD1, LOC100128640, NAE1, PRELID3A, ARPIN, PDZRN4, CLSTN3, PTTG1IP, LOC653513, WDR90, TMEM272, SYMPK, RAET1L, ZNF833P, ZNF660,
ST8SIA2, PLCB2, RXFP3, STXBP5, NR2C1, ST6GALNAC1, CCDC28B, LINC00652, CFI, LOC151534, RPS27A, COL23A1, PRMT6, MX1, NKX3-2, LOC283404, IFIT5, MICU2, IFIH1, FCGRT, SNORD58B, LDHC, RSAD2, PIGS, EVI5,
CRCP, ARL14EP, MIR4799, SNRNP70, HYLS1, PACSIN3, ACOT9, EXPH5, LNP1, DNASE2, HYPK, LRRC8E, FAM221B, MIR3143, LRFN3, ENO4, IFT46, MGC16703, SERPINB2, ZSCAN12, MIR4783, TXK, DAPK2, LOC100130992, SLC9A7P1,
ZNF483, TFAP2C, CISD2, HVCN1, JAK3, MLF1, SLEAR, LOC400657, NHSL2, LOC100506844, BCHE, PIK3AP1, INTS5, DENND4C, PCDHGA9, DEGS2, S1PR3, SLC25A26, SLC6A9, TACSTD2, ADCY5, LOC100129794, POLR1D, DMAC2, PMFBP1,
PCDH12, SLCO4C1, RPS6KA2, PTP4A1, ACOT4, ATG9A, ZP3, RSPH14, CKMT2, ADAMTS3, COL6A1, ANKRD63, MASTL, KCTD14, CR1L, ANAPC2, PTTG1, NCOA7, ORC1, FTCDNL1, CREB3, GINS1, WHAMM, TLE2, TBC1D32,
RAD1, SLC6A4, GREB1L, LOC100507173, SYCP2L, DYNC2H1, LOC284023, THAP7, C17orf75, CLEC7A, DLEC1, ABAT, TRPC4, MIR4748, LRRC71, DNASE1L2, IQCK, CCDC146, DTX3, EDC4, SLC16A2, FITM2, FAM50B, LOC494558, CKLF,
SNORD117, SCARNA6, LOC100507501, GLUD2, SVIL, PIPOX, ONECUT1, ZNF804B, CD274, POMT1, NDUFV1, PRP4K, VAX2, MAN2B2, MARK2P9, DLX5, ITGA4, TATDN1, GLIPR1L1, LOC100506994, CACNA1C, SYT17, LMBRD1, DUSP26, TRMT112,
PALM2AKAP2, CIMAP1C, FSIP2, DHDH, SELENOH, PLAGL1, F2RL2, PLD6, ARID5B, PLEKHN1, RRP9, H4C8, SHC3, CCL7, HS3ST3B1, THG1L, ITGA8, RAD51AP2, SUMF1, PIK3CG, PPP1R14B, EVX1, LGR5, SKOR1, KCNC4,
PROK2, DHX40, CFP, LINC02880, HCG25, ZNF704, ARAP2, RIPPLY2, CD24, ATP6V0E2, BEX3, BRIX1, TMEM59L, SLC26A5, PCDHGB3, CACNG6, LYNX1, ECT2L, PCOLCE2, BPNT1, ECSIT, C1orf216, CFAP46, TTC3, CCDC81,
GNG4, CUL5, TEC, CXCL11, GFRA3, DHRS7B, SPATA2, CKB, SLC45A3, ZNF365, PNPLA2, SELP, BCL2L12, PAPOLB, CNTROB, MIR591, VWA3B, NMNAT3, HMOX2, IFT22, RRP12, SERGEF, SLC44A1, CENPS-CORT, CNKSR2,
BMERB1, DNAJC16, BABAM2, LOC286189, HECW2, MYCL, TMEM138, LRGUK, EMC8, SNORA71C, CENPS, ALOX5, LYRM2, ZNF69, FAM216A, MRPL48, BATF2, SHF, STOX2, ROPN1L, LOC440700, MIR4676, UTP15, TAPBPL, TMEM60,
BMS1, SLC30A7, CATSPERZ, CYB5R1, TBCB, TRIM3, SNORD26, INTS2, LINC01565, RIMS2, SNORA80B, DOCK2, OAS2, RCAN3, ATP6V1C2, EFCAB10, RAB3D, B4GALNT2, CLDN15, GALC, KDM3A, USP53, GON4L, TSPAN33, EIF5B,
COL25A1, PPP1R36, FREM3, ANKRD18DP, OCIAD2, CHGB, SCNN1G, ZMPSTE24, UBA7, TRIM6, PRKCB, SLC9B1, SNORA6, PTER, NHSL1, BORCS7-ASMT, NAGA, LINC00235, SNORA71D, GJC3, PECAM1, CYB561D2, CABLES1, MNMIP1, XAF1,
CYBA, FAM3D, SLC46A1, THADA, LOC386758, MNS1, CTPS2, SH3BGRL3, FBXO4, TTI2, BTF3L4, GSPT1, ZNF582, CFAP92, LOC100499484, RPUSD2, FZD6, EIF4ENIF1, SNORD32A, TOM1, H4C6, MIR425, KCNK5, LINC-PINT, NMRAL1,
CFAP144, LOC285626, GATM, MRGPRX2, LINC01600, SCAND3, SH3GL2, GCLC, ADAR, PPP1R3E, AP5B1, PI16, FAXDC2, ICAM3, CFAP263, HABP2, JPH2, PLAAT4, C4orf33, EPB41L4A-AS1, SLC9A8, EFCAB6, FBXL7, ZNF106, CCS,
ZNF470, NUP62, SHOX2, OASL, XGY2, RGS9BP, PLA2G3, SERPINA5, LOC143666, ARHGEF26, LOC100507588, CSN3, CTDSPL, C2orf15, PARP15, MIR378D2, SSPN, DDX56, SUOX, RIC8A, CEBPA, PMPCA, HENMT1, ZNF606, LAGE3,
TGFB3, TBL1X, METTL26, BFSP1, HAPLN3, SH2D1B, ASCC1, SLFN12L, PGM1, KDM5D, TCF24, GPR137, SLC25A42, KCNMB1, APOC1, GORASP2, PP12613, TRPT1, ENTPD3, BTBD8, PSPC1, TMLHE, FAF2, MID2, BCKDHA,
MCF2L2, MTCL3, AP3S2, PJVK, LINC00471, TMEM204, ADAMTS17, LAPTM4B, TRAF5, MIR4312, L3MBTL1, TYW2, TACR3, LINC00921, FSBP, LOC100131347, ARSL, RHCG, NKX2-6, MXI1, PPP1R42, LINC00339, KCNK13, MPZL3, ETFA,
CXCL5, ABRAXAS2, SPATA24, HGF, MCIDAS, RIOX1, PSMB1, ACY1, MT1F, LOC100270746, SNX32, UGT2B7, SATB2, SLC35F1, PTPRB, MYADM, USP11, MFAP2, PADI2, THAP7-AS1, CCDC169-SOHLH2, BICC1, FAM81B, GNAO1, FBF1,
NKAPL, SOX21, CATSPERE, MIR4797, MIR19A, LOC100287616, ZNF528, CYP4X1, LRRC2, EHHADH, ADORA2B, LOC285484, PHKG1, RPS6KL1, LOC644838, MKS1, SULF2, CA12, COX6C, PSTK, SLC41A3, CNTD1, CYTH4, HYAL3, MTMR7,
CCDC126, EML1, RASL11A, TUBAL3, EDC3, BORA, SYNJ2BP, TCEA3, RCN3, C10orf88, PPP1R9A, UQCRC2, ATP5F1A, SP6, SNHG28, NUDT17, SDHAP3, ZNF576, MORC2, DOC2A, GIPR, PCLO, VWDE, STAT5A, SVOP,
TSPYL5, IFI35, PRDM8, LOC100289509, REC8, CHRNB4, CPEB1, TTC27, B4GALNT1, COL4A6, BICDL3P, HSCB, PF4V1, RALBP1, VTRNA2-1, NECAB1, LYPLA2, SLIRP, HAUS7, PGRMC2, SHROOM4, ECHDC2, SETBP1, MOGAT1, GLB1L3,
CPE, SHISA8, MT1A, GLS2, NPAS1, CYP2R1, CLEC16A, LMOD1, ZNF396, PDLIM3, ACD, FAM184B, CORO7, C11orf52, TAGLN, ZBTB14, SRP19, HSPA1L, OSBPL7, FGFR1, BEX4, CCDC47, MIR4642, NDUFC2-KCTD14, BAK1,
MIR759, TYW3, KLRG2, BHMT2, MIR4784, SLC7A8, C18orf54, AK4, PAK6-AS1, DHX29, SYPL2, ECPAS, RARRES1, RIPK2, CCL21, MAP10, RAB36, LINC01558, MIR3941, ARHGAP9, GOLT1A, RIPPLY3, PLA2G4C, LOC100288974, BOLL,
EXOSC8, CLEC4M, ALPK1, SLC12A8, AMOT, LPAR1, ST7-AS2, DDX28, KCNH4, ISM1, IFRD1, FANCM, FAM201A, CCDC180, RPRD2, CENPH, STC2, UPF3A, LOC339803, C1QL4, RAET1G, TBX20, CCL5, SFRP4, ECM1,
CCDC117, HSD17B4, SMIM20, NOL4, COL21A1, ROR1, SPECC1, MIR4727, ZDHHC12, HOXD11, ZNF790, KCND2, RHOH, FMO4, TRAIP, C1QTNF2, ZEB2-AS1, CFAP45, LOC338579, ZNF280A, GGT7, PLAUR, SLC30A5, KIF12, CX3CL1,
MT1X, PCP4L1, TMC7, SCRN1, NRSN2, ZFAND1, RACK1, SNORD53, CEMP1, USP5, BHLHE22, ZSCAN22, CTF1, ARPIN-AP3S2, ANKS3, LZIC, TMEM140, C17orf67, DNAJC8, SLC35F2, KIAA0319, KATNBL1, APMAP, LITAF, DZIP1,
DDX27, LSM6, MEI1, MIR4526, LZTFL1, LINC00574, DOCK9, LOC340037, AASDH, RNF182, RDM1, DLX6, RPL36A, GSTCD, DTX3L, FLJ43390, LOC375196, LOC100129427, CYP2U1, LOC100128993, MIR125B1, BLVRB, HFM1, ERBB3, ZNF726,
TRPV2, EMX1, CUEDC1, HORMAD2, NIPAL1, GPR68, ARFGAP3, HUNK, PPP1R14A, IKZF1, GUCY1B2, UBE2M, MOK, ADORA2A-AS1, GIPC1, ATXN7L3, TSLIG1, GHSR, UQCRC1, LOC100506314, RBM6, PEX2, PCAT19, KCNN2, SYNE1,
PRSS35, MIR152, DYRK3, MMP19, EFHD1, VPS45, ZNF793, BIK, SAYSD1, TRANK1, NTF3, FAM111B, DPYSL5, TTPA, SNORD4A, CST4, CCDC24, ZNF300P1, SNORD72, FGF20, ATP8B2, NCLN, PELO, IL12RB2, CERKL,
ZFP37, CEP70, ISCU, VMO1, NDUFC2, CCDC136, CACNA1G, DGKI, LOC100270804, TRERF1, TENT5C, C1QTNF6, ADCK1, HSD3B7, HMGCLL1, COPS7A, IRAK2, CHCHD5, LIF, CIMAP1B, CWF19L1, DEF6, SSNA1, S1PR4, CNPY2,
CAVIN2, CYB5R2, SOWAHB, CFH, RAET1K, MPI, AKAP7, CCR4, SLC38A4, SASS6, IL11, PKHD1L1, TRAPPC12, LOC100128593, NPRL2, TRIM46, SNORA52, SLC66A1LP, PNPLA4, CSF2RB, LRRC23, USE1, PTCH2, OPHN1, FBXO17,
GPN3, HAX1, PMS1, RAB27B, LOC285375, TRAPPC9, HTRA3, RAB38, PKP3, SAMSN1, SLC30A10, H2AC8, ZFP3, F5, LOC286190, H2AC20, PRORP, C1R, ADIPOR1, LIMA1, ARSI, SDSL, SEMA4F, TMEM273, IFNAR1,
KIF5A, CENPL, ACTR8, MFSD2B, DNAH10, BST2, FAM162B, GLT8D2, TBCEL, ADGRB3, CFAP251, CLLU1, CCDC22, ZBTB33, SARM1, SNORA41, TRIP13, LOC100131366, SH2D3A, PEX11B, SIRPB2, LOC340544, CFAP58, CAMK4, LRCH1,
MTIF3, DPP4, PECR, KCNS1, SYTL3, LOC100506714, BCRP2, LEKR1, GPR18, CASP10, ABCD1, KLC2, COMMD7, EML5, MIR629, NR2E1, SPTSSB, LOC283403, HSD17B12, SGK1, CRY2, KIRREL2, TTC16, NAA80, ENPP2,
FGF5, ANKRA2, GCHFR, KCTD13, TTLL6, CAPG, RMRP, VASH2, TM9SF2, MIR34B, MINDY3, BTNL9, CASS4, SNORD114-1, LOC100505715, PTPRD, ZNF525, HSD17B14, FLJ21408, ADRA1B, EPSTI1, MIDEAS, ZXDB, FBXO47, TMEM221,
EFCAB12, MIR4683, ZSWIM2, GSDME, ZBBX, TUBA8, KAT5, MPV17L, TP53I3, LYVE1, SYCE2, TMOD1, OTUB1, NSFL1C, VGLL2, DPY19L2P3, SYNJ2BP-COX16, AFAP1L2, C14orf39, TUBG2, CATSPERD, FAM186A, BLTP2, TACC3, TTF2,
MIDN, KMO, PAK6, OSGIN2, DBIL5P, CCSER1, CNOT9, S1PR5, ZNF239, DNAJC10, RNLS, RARS2, PHF8, LINC00597, PANK1, SAMD13, CCL20, CAMTA2, SNORA10, SFT2D3, CDYL2, SNX10, ADH4, AKTIP, CFAP97,
CFAP95, CA8, CERS4, SCRN2, TOMM6, CRYBA4, ARHGAP27P1, SESN1, DUSP28, DDIT4L, BAG2, MEF2B, HEY1, OSBPL10, MACROH2A1, CCDC9, CCNE2, RDH13, CCNI2, CCDC15, SMTNL2, PPCDC, SLC29A2, CORO7-PAM16, PITX3,
VAC14, RPS19, EREG, RTEL1-TNFRSF6B, RBP1, ZNF518A, HOPX, CHRDL2, EXD1, PLAAT5, RLN2, TXNRD3, HAP1, LOC727710, LOC100506930, POLB, DIRAS3, ZNF804A, MEGF10, UNC119B, TMEM87A, RPL19P12, RPL36A-HNRNPH2, PNPLA7, ZC3H12D,
SLC68A1, NUDT22, PAN2, PIERCE1, TOMM20, ZFP36, SEMA3A, LOC100128071, PTK2, CENPK, SPEF2, RLN1, PPP2R3C, GPR108, SNORA61, KRTCAP2, CNN2, FLII, RMI2, AP3B2, MNX1-AS1, APOBEC3H, SRP54, CCDC6, SPATC1,
MIR3649, MLF2, FOXD2-AS1, C5orf46, ZDHHC21, DDX60L, EIF5A, HAGH, TGIF1, PLLP, CXXC1, CDKL2, TMEM196, ITPKB, GPR63, IRX3, PPP1R15A, VPS54, UCP2, DNAI3, PRSS48, ADAMTS5, SMYD5, PRPSAP2, MYCBP2,
CISH, WNT5A, RAD21L1, CRIP3, BID, CRABP2, MYPN, GRWD1, RUFY3, TMEM169, SERF2-C15ORF63, ATP5MF-PTCD1, MIR143, ANKDD1A, GABRR1, ZAR1, SERPINI1, NPEPL1, LMNTD1, ATP5MF, LRRC4C, TRIOBP, MIR2277, BTC, ULBP1,
SYVN1, SPSB4, PFKFB2, CC2D2A, NKAPP1, RPRM, RASEF, LRRC15, DHRS12, PSMB2, CPA4, MACROH2A2, ATP1A1-AS1, LOC100128252, GPRASP3, FXN, ATG16L2, ZNF85, RINL, PCDH15, USP2, AKR1E2, SNORD79, ANKRD45

Gene set: H3K4me1 endothelial cell of umbilical vein hg19
